cysteine-tRNA ligase activity
Danio rerio, Gene Ontology annotations

Catalysis of the reaction: ATP + L-cysteine + tRNA(Cys) = AMP + diphosphate + L-cysteinyl-tRNA(Cys).

Identifier: GO:0004817
Synonyms: cysteinyl-tRNA synthetase activity
Parent terms: is a aminoacyl-tRNA ligase activity
Aspect: molecular function
Evidence codes: IBA biological aspect of ancestor; IEA electronic annotation

Genes annotated directly (2):
- cars2 (cysteinyl-tRNA synthetase 2, mitochondrial): enables, IEA
- cars1 (cysteinyl-tRNA synthetase 1): enables, IEA; IBA
